Organism: Homo sapiens
Source: Gene Ontology annotations
Aspect: molecular function
Evidence codes: IBA biological aspect of ancestor; IDA direct assay; IEA electronic annotation; ISS sequence or structural similarity; TAS traceable author statement

Genes annotated directly (2):
- GHRL (ghrelin and obestatin prepropeptide): enables, IDA PMID:11739476; TAS PMID:16511605; IEA; IBA; 1 more
- GHRH: enables, IDA PMID:18329818; IDA PMID:8421089; IBA

GO term: growth hormone-releasing hormone activity
The action characteristic of growth hormone-releasing hormone, any of a family of peptide hormones that act on the anterior pituitary to stimulate the secretion of growth hormone and exert a trophic effect on the gland.
Identifier: GO:0016608
Synonyms: GHRF activity; GHRH activity
Parent terms: is a hormone activity
